# glucose-1,6-bisphosphate synthase activity (GO:0047933)

Organism: Mus musculus
Source: miEAA, GO Annotations indirect mature

microRNAs (25):
mmu-miR-129-5p mmu-miR-1b-5p mmu-miR-2136 mmu-miR-297b-3p mmu-miR-299a-3p mmu-miR-30e-5p mmu-miR-329-3p mmu-miR-362-3p mmu-miR-450b-5p mmu-miR-466a-3p mmu-miR-466b-3p mmu-miR-466c-3p mmu-miR-466d-3p mmu-miR-466e-3p mmu-miR-466f-3p mmu-miR-466i-3p mmu-miR-466m-3p mmu-miR-466o-3p mmu-miR-466p-3p mmu-miR-467f mmu-miR-467g mmu-miR-541-5p mmu-miR-669f-3p mmu-miR-712-5p mmu-miR-7b-5p
